Gene list: Hypertension
Species: Homo sapiens
Database: Enrichr library Jensen DISEASES
Set type: genes associated with a disease
Resource: http://diseases.jensenlab.org/

Genes (289):
AAAS ACE ACE2 ACTB ACVRL1 ADAMTS13 ADD1 ADD2 ADIPOQ ADIRF ADM ADRB1 ADRB2 ADRB3 AGT AGTR1 AGTR2 AGTRAP ALB ALDH7A1 AMBP ANG ANGPT1 APCDD1 APLN
APLNR APOA1 APOB APOE APOH APOL1 AQP2 ARHGEF12 ATP11A ATP1A1 ATP1A4 ATP2B1 ATP6AP2 AVP B2M BBS2 BDKRB2 BHLHE22 BMP4 BMPR2 BRD4 CABIN1 CACNA1D CALCRL CALM1
CALM2 CALM3 CASP3 CASR CAT CAV1 CCL2 CCN2 CD1A CD34 CD4 CD40LG CD79A CHGA CMA1 COG2 COMMD5 COMT CORIN CRH CRP CSH1 CSH2 CSN3 CST3
CTF1 CTH CUL3 CXCL8 CYBA CYBB CYP11B1 CYP11B2 CYP17A1 CYP2J2 CYP3A4 CYP3A5 CYP4A11 CYP4F2 DBH DDAH1 DDAH2 DECR1 DPP4 DUOX1 DUOX2 ECE1 EDA EDN1 EDN2
EDN3 EDNRA EDNRB ELN ENPEP EPHA1 EPO ERAS ETV3 F2 F3 F7 FLT1 FOS GC GGT1 GGT2P GHRL GJA1 GJA4 GJA5 GLS2 GNB3 GRK2 GRK4
HABP2 HBA2 HCK HMOX2 HSD11B1 HSD17B6 HTN1 HTN3 HTR2B HTR7 ICAM1 IGF1 IGFBP1 IL1B IL6 INS IRS1 IRX2-DT KANTR KCNA5 KCNJ1 KCNJ5 KCNK3 KCNMB1 KDR
KL KLHL3 KLK1 KLK4 KLKB1 KNG1 LEP LEPR LPA LPL LRSAM1 MGAM MLX MME MMP1 MMP9 MRAS MTHFR NAMPT NCF1 NEDD4 NEDD4L NOS1 NOS3 NOTCH1
NOX1 NOX4 NPHS1 NPPA NPPB NPPC NPR1 NPR2 NPR3 NPS NPY NR3C1 NR3C2 OGA OLR1 OXSR1 OXT PAH PCLAF PDE5A PDGFRB PF4 PGF PHEX PKHD1
PLAT PLG PNMT POMC PON1 PPARA PPARG PPBP PPIG PPP1R12A PRKD1 PRL PRSS8 PTGES PTGIR PTGIS PTGS1 PTGS2 PTH PTS RAMP1 RAMP2 RAMP3 RCHY1 REN
RETN RGS2 RHOA RNLS ROCK1 ROCK2 RPS19 SAMHD1 SCNN1A SCNN1B SCNN1G SELE SELENBP1 SELP SERPINC1 SERPINE1 SERPINH1 SGK1 SHBG SLC12A1 SLC12A2 SLC12A3 SLC26A5 SLC6A11 SLC6A4
SLC8A1 SLC9A1 SLC9A3 SMAD2 SNRNP70 SOD3 SPP1 SST STK24 STK39 TAC1 TAGLN TF TGFB1 TH THBD TLR4 TM9SF3 TNF TNNI3 TRPC1 TRPC3 TRPC4 TRPC6 TRPV4
UMOD UTS2 UTS2R VCAM1 VDR VEGFA VIP VWF WDTC1 WNK1 WNK3 WNK4 XK ZIC3
